Organism: Mus musculus
Source: Mouse Genome Informatics, Mammalian Phenotype annotations of single-gene genotypes

Genes whose perturbation gives this phenotype (3):
- Ppp1r3c (protein phosphatase 1, regulatory subunit 3C): Ppp1r3c<tm1Ars>/Ppp1r3c<+> PMID:12727934
- Cd36 (CD36 molecule): Cd36<tm1Mfe>/Cd36<tm1Mfe> PMID:12746501
- Gbe1 (1,4-alpha-glucan branching enzyme 1): Gbe1<m1Yty>/Gbe1<m1Yty> PMID:21075835

Phenotype: decreased cardiac muscle glycogen level
less than the normal concentration of a readily converted carbohydrate reserve in heart muscle
Identifier: MP:0014072
Synonyms: decreased cardiomyocyte glycogen level; decreased heart muscle glycogen level; decreased myocardial glycogen level
Parent terms: is a abnormal cardiac muscle glycogen level; is a decreased muscle glycogen level
